Relations of Homo sapiens SLC25A53 in curated interaction databases, through Pathway Commons

SLC25A53 interacts with FAM136A (IntAct/BioGRID) [PMID 28514442, 33961781].